Organism: Homo sapiens
Source: DSigDB
Evidence: Therapeutic Target Database

Inhibitor (4):
- CA12 (carbonic anhydrase 12)
- CA14 (carbonic anhydrase 14)
- CA4 (carbonic anhydrase 4)
- CA6 (carbonic anhydrase 6)

Compound: 4-Amino-3-chlorobenzenesulfonamide
